Disease: spinocerebellar ataxia 7
Species: Xenopus laevis
Database: Alliance of Genome Resources disease annotations
Description: An autosomal dominant cerebellar ataxia that is characterized by ataxia, progressive vision loss, and failure to thrive, has material basis in mutation in the ATXN7 gene.
Identifier: DOID:0050958
Synonyms: ADCA, type II; autosomal dominant cerebellar ataxia, type II; olivopontocerebellar atrophy 3; olivopontocerebellar atrophy III; OPCA3; OPCA III
Parent terms: is a autosomal dominant cerebellar ataxia; is a olivopontocerebellar atrophy
Evidence codes: IEA electronic annotation

Associated genes (2):
- atxn7.L (ataxin 7 L homeolog): implicated via orthology, IEA based on ATXN7 (Hsa)
- atxn7.S (ataxin 7 S homeolog): implicated via orthology, IEA based on ATXN7 (Hsa)
